GO term: postsynaptic specialization
Species: Sus scrofa
Database: Gene Ontology annotations
Description: A network of proteins within and adjacent to the postsynaptic membrane. Its major components include neurotransmitter receptors and the proteins that spatially and functionally organize them such as anchoring and scaffolding molecules, signaling enzymes and cytoskeletal components.
Identifier: GO:0099572
Parent terms: is a organelle; part of postsynapse
Child terms with annotated genes: postsynaptic density (208); postsynaptic specialization, intracellular component (6); postsynaptic specialization of symmetric synapse (1); postsynaptic specialization membrane (102)
Aspect: cellular component
Evidence codes: IBA biological aspect of ancestor; IEA electronic annotation

Genes annotated directly (6):
- ARHGEF9 (Cdc42 guanine nucleotide exchange factor 9): is active in, IBA
- DLGAP1 (DLG associated protein 1): is active in, IBA
- DLGAP3 (DLG associated protein 3): is active in, IBA; IEA
- DLGAP4 (DLG associated protein 4): is active in, IBA; IEA
- INSYN1 (inhibitory synaptic factor 1): is active in, IEA
- LHFPL4 (LHFPL tetraspan subfamily member 4): is active in, IEA

Further genes annotated to more specific terms (226):
LIN7C, MIB1, ADCY8, RTN4, IGSF21, IGSF9B, NEURL1, LRFN5, CACNG5, DMTN, PAK6, LRRTM2, LIN7A, DNAJC6, MPDZ, LRRC4, ABHD17C, BSN, GRIN2C, CACNG4, RPLP0, CHRNG, ABHD17B, PTK2B, NETO1,
GRID1, SORCS2, SCRIB, GRIN3B, FAM81A, USP8, GLRA1, ARHGAP32, ADCY1, SHANK2, GSG1L, CACNG7, VANGL2, GPR158, SHANK1, RGS14, LRRC4B, HOMER1, NTRK2, SLITRK1, CAPZB, CHRNA7, CACNG3, CLSTN2, LIN7B,
PRICKLE1, GRID2IP, MYO6, LINGO2, TRAPPC4, IQSEC2, SRGAP2, DNM2, CAMK2B, GRIN2A, TANC1, MAP1B, HSPA8, RGS7BP, DTNBP1, SHISA9, PTPRF, ADD2, ANP32E, FGF22, SLC12A5, SLITRK5, NETO2, SH2D5, NOTCH1,
GRM1, HOMER3, CACNG8, HOMER2, CHRNB1, CHRNA1, DAPK1, FBXO45, NGFR, PLPPR4, EPS8, SEMA4B, EEF2K, GRM3, ATP1A1, GRIN3A, PLEKHA5, NPTN, VHL, MAPK8IP2, ROBO2, PSD, CRTAC1, CHRNB2, SPTBN1,
SYN3, GPER1, LRFN1, CAMK2G, ARHGAP33, ATP2B2, RNF112, GRIK2, RPS18, ERBIN, LOC100512810, ERBB4, CNKSR2, USP50, TMEM108, RPS14, SYN2, UBE3B, SHISA8, LRRTM3, ADGRB1, LRFN2, FYN, SAMD14, SYNGAP1,
NCS1, GLRA3, CRHR1, ADAM22, ADGRB3, CHRNA10, AKAP5, DISC1, CAMK2N1, SIGMAR1, PAK2, ITPR1, PPP1R9B, GABRA3, CLSTN3, ADGRA1, DBNL, NEGR1, EGLN1, ARHGEF2, NTM, RTN2, TSC2, PTPRO, CHRND,
LRRC4C, CASP3, MKLN1, BNIP3, DLG5, ADAM10, BAALC, DCC, GRIK5, ELFN2, SORCS3, RPL7, RPL6, RPS13, NLGN1, GRIA4, GRIK3, GRIN2B, GRID2, CAP2, PICK1, CAMK2A, MPP2, CACNG2, IQSEC3,
GRIN2D, ARHGAP44, CACNA1C, KCND2, GRIN1, LRRC7, GRM5, ELFN1, PLEKHN1, NOS1, LRRTM1, OPCML, SRCIN1, DLG2, SLITRK3, ABHD17A, GLRA2, IQSEC1, PRKCG, SYNDIG1, INPP4A, CTNNB1, PATJ, MAP2, BCR,
GRIA3, TMEM240, GRIA1, RGS9, MAP1A, DPYSL2, CTNND2, ADD1, SHISA7, DNM3, EIF3A, ABLIM1, PTEN, PRR7, DLG1, LOC100525376, DVL1, DAGLA, SLC8A3, GPHN, COMT, SEMA4C, GOPC, RPL38, DROSHA,
CAMK2D
